Gene group: Oxoglutarate dehydrogenase complex - ogdh2 variant (OGDH-T)
Species: Drosophila melanogaster
Database: FlyBase gene groups
Identifier: FBgg0001875
Parent terms: subgroup of Oxoglutarate dehydrogenase complex variants (OGDH-CV)

Members (3):
- CG33791 (uncharacterized protein)
- CG5214 (uncharacterized protein)
- Dld
